Organism: Schizosaccharomyces pombe
Source: Gene Ontology annotations
Aspect: biological process
Evidence codes: EXP inferred from experiment; IBA biological aspect of ancestor; IEA electronic annotation; IMP mutant phenotype

Genes annotated directly (11):
- pik1 (1-phosphatidylinositol 4-kinase Pik1): involved in, EXP PMID:37815455; IEA; IBA
- kcs1 (inositol polyphosphate kinase): involved in, IBA
- its3 (1-phosphatidylinositol-4-phosphate 5-kinase): involved in, IMP PMID:15249580; IBA; IEA
- ptn1 (phosphatidylinositol-3,4,5-trisphosphate3-phosphatase Ptn1): involved in, IMP PMID:15249580
- stt4 (1-phosphatidylinositol 4-kinase Stt4): involved in, IEA; IBA
- lsb6 (1-phosphatidylinositol 4-kinase Lsb6): involved in, IMP PMID:29975157; IBA
- arg82 (inositol polyphosphate kinase): involved in, IBA
- efr3 (protein efr3): involved in, IMP PMID:29975157
- ncs1 (calcium-binding protein): involved in, EXP PMID:21288895; EXP PMID:37815455
- pik3 (phosphatidylinositol 3-kinase Pik3): involved in, IEA
- fab1 (1-phosphatidylinositol-3-phosphate 5-kinase Fab1): involved in, IBA

Further genes annotated to more specific terms (4):
- fig4 (inositol polyphosphate phosphatase)
- syj1 (inositol-1,4,5-trisphosphate 5-phosphatase 1)
- syj2 (inositol-1,4,5-trisphosphate 5-phosphatase 2)
- vps38 (phophatidylinositol 3-kinase complex subunit Vps38)

GO term: phosphatidylinositol phosphate biosynthetic process
The chemical reactions and pathways resulting in the formation of phosphatidylinositol phosphate.
Identifier: GO:0046854
Synonyms: phosphatidylinositol phosphate biosynthesis; PIP biosynthesis; PtdInsP biosynthesis
Parent terms: is a glycerophospholipid biosynthetic process
Child terms with annotated genes: phosphatidylinositol-3-phosphate biosynthetic process (5); phosphatidylinositol 4-phosphate biosynthetic process (1); 1-phosphatidyl-1D-myo-inositol 4,5-bisphosphate biosynthetic process (1)
